# CHEMBL282003

Organism: Homo sapiens
Source: DSigDB
Evidence: ChEMBL activity

Targets (1):
- HSD17B10 (hydroxysteroid 17-beta dehydrogenase 10): Potency 31622.8 nM
